Organism: Drosophila melanogaster
Source: TFLink, small- and large-scale evidence

Targets (46):
- CG33205-RC
- car (carnation)
- ND-SGDH (NADH dehydrogenase (ubiquinone) SGDH subunit)
- S6KL (S6 Kinase Like)
- CG31650 (uncharacterized protein)
- Ih (I[[h]] channel)
- Rab30 (Rab30)
- AnxB9 (Annexin B9)
- Galphao (G protein alpha subunit o)
- Grip71 (Grip71)
- PAN2 (Poly(A)-binding protein-dependent poly(A) ribonuclease 2)
- CG43897 (uncharacterized protein)
- AIMP1 (aaRS-interacting multifunctional protein 1)
- Cortactin (cortactin)
- Smr (Smrter)
- Grip84 (Gamma-tubulin ring protein 84)
- Keap1 (Keap1)
- HmgZ (HMG protein Z)
- CG10467 (uncharacterized protein)
- Ih-RF
- CG30377 (uncharacterized protein)
- Sod3 (Superoxide dismutase 3)
- CG7739 (uncharacterized protein)
- Rlb1 (Rlb1)
- SP1173 (SP1173)
- slgA (sluggish A)
- HmgD (High mobility group protein D)
- CG5822
- Dfd (Deformed)
- CG30377-RA
- Ih-RH
- CG14710 (uncharacterized protein)
- CG8163
- Ras85D (Ras oncogene at 85D)
- CG5757 (uncharacterized protein)
- CG33205-RH
- Rac2 (Rac2)
- vir-1 (virus-induced RNA 1)
- MYPT-75D (Myosin phosphatase targeting subunit 75D)
- Sox102F (Sox102F)
- CG6023 (uncharacterized protein)
- sky (skywalker)
- CG10467-RA
- wgn (wengen)
- SdhD (Succinate dehydrogenase, subunit D)
- loj (logjam)

Transcription factor: Dmel\CG15073 (uncharacterized protein)
